Organism: Homo sapiens
Source: miEAA, GO Annotations indirect mature

microRNAs (10):
hsa-miR-875-3p, hsa-miR-548g-3p, hsa-miR-548av-3p, hsa-miR-100-5p, hsa-miR-615-3p, hsa-miR-155-5p, hsa-miR-484, hsa-miR-148b-3p, hsa-miR-181a-5p, hsa-miR-4261

microRNA set: positive regulation of endodermal cell differentiation (GO:1903226)
